dendritic shaft
Homo sapiens, Harmonizome dataset COMPARTMENTS Text-mining Protein Localization Evidence Scores

Cylindric portion of the dendrite, directly stemming from the perikaryon, and carrying the dendritic spines. (Gene Ontology, GO_0043198)

Set type: cellular component
Association: protein-cellular component associations from automated text-mining of biomedical literature
Measurement: association by text-mining

Genes (123):
- PVALB (parvalbumin)
- MARCHF7 (membrane associated ring-CH-type finger 7)
- TH (tyrosine hydroxylase)
- CHAT (choline O-acetyltransferase)
- CALB1 (calbindin 1)
- ICAM5 (intercellular adhesion molecule 5)
- CALB2 (calbindin 2)
- GRIA1 (glutamate ionotropic receptor AMPA type subunit 1)
- GRID2IP (Grid2 interacting protein)
- GAD2 (glutamate decarboxylase 2)
- SST (somatostatin)
- SLC17A7 (solute carrier family 17 member 7)
- SLC17A6 (solute carrier family 17 member 6)
- DBN1 (drebrin 1)
- CCK (cholecystokinin)
- GABRA2 (gamma-aminobutyric acid type A receptor subunit alpha2)
- HCN3 (hyperpolarization activated cyclic nucleotide gated potassium channel 3)
- SERF1A (small EDRK-rich factor 1A)
- SERF1B (small EDRK-rich factor 1B)
- TAC1 (tachykinin precursor 1)
- GRIN2B (glutamate ionotropic receptor NMDA type subunit 2B)
- GPHN (gephyrin)
- FARP1 (FERM, ARH/RhoGEF and pleckstrin domain protein 1)
- PSD (pleckstrin and Sec7 domain containing)
- SLC12A5 (solute carrier family 12 member 5)
- GNPTAB (N-acetylglucosamine-1-phosphate transferase subunits alpha and beta)
- GRIP2 (glutamate receptor interacting protein 2)
- GRIA2 (glutamate ionotropic receptor AMPA type subunit 2)
- CA13 (carbonic anhydrase 13)
- JAKMIP1 (janus kinase and microtubule interacting protein 1)
- SLC18A3 (solute carrier family 18 member A3)
- PPP1R1B (protein phosphatase 1 regulatory inhibitor subunit 1B)
- GYPE (glycophorin E (MNS blood group))
- DYNLL2 (dynein light chain LC8-type 2)
- PODN (podocan)
- PRG1 (p53-responsive gene 1)
- HCN4 (hyperpolarization activated cyclic nucleotide gated potassium channel 4)
- NPY (neuropeptide Y)
- EPS8 (EGFR pathway substrate 8, signaling adaptor)
- NEXN (nexilin F-actin binding protein)
- KIRREL3 (kirre like nephrin family adhesion molecule 3)
- CHRM4 (cholinergic receptor muscarinic 4)
- PUM2 (pumilio RNA binding family member 2)
- HCN2 (hyperpolarization activated cyclic nucleotide gated potassium and sodium channel 2)
- KCNC2 (potassium voltage-gated channel subfamily C member 2)
- CAMK2G (calcium/calmodulin dependent protein kinase II gamma)
- DISC1 (DISC1 scaffold protein)
- GRIA4 (glutamate ionotropic receptor AMPA type subunit 4)
- MAP2 (microtubule associated protein 2)
- HCN1 (hyperpolarization activated cyclic nucleotide gated potassium channel 1)
- NBEA (neurobeachin)
- ABI3 (ABI family member 3)
- KCNJ9 (potassium inwardly rectifying channel subfamily J member 9)
- AKAP5 (A-kinase anchoring protein 5)
- RAB17 (RAB17, member RAS oncogene family)
- GRM4 (glutamate metabotropic receptor 4)
- GAD1 (glutamate decarboxylase 1)
- GRIK1 (glutamate ionotropic receptor kainate type subunit 1)
- MEA1 (male-enhanced antigen 1)
- OPRM1 (opioid receptor mu 1)
- NPS (neuropeptide S)
- PPP1R9B (protein phosphatase 1 regulatory subunit 9B)
- ITPKA (inositol-trisphosphate 3-kinase A)
- PNMT (phenylethanolamine N-methyltransferase)
- ACTN2 (actinin alpha 2)
- DNM3 (dynamin 3)
- DLG3 (discs large MAGUK scaffold protein 3)
- TMOD4 (tropomodulin 4)
- GRIP1 (glutamate receptor interacting protein 1)
- GRIN3A (glutamate ionotropic receptor NMDA type subunit 3A)
- KCNC4 (potassium voltage-gated channel subfamily C member 4)
- RGS7BP (regulator of G protein signaling 7 binding protein)
- HPCA (hippocalcin)
- CHRM1 (cholinergic receptor muscarinic 1)
- DBH (dopamine beta-hydroxylase)
- EPHA7 (EPH receptor A7)
- NCKIPSD (NCK interacting protein with SH3 domain)
- GRM1 (glutamate metabotropic receptor 1)
- SLC1A2 (solute carrier family 1 member 2)
- SDF4 (stromal cell derived factor 4)
- GRIN2A (glutamate ionotropic receptor NMDA type subunit 2A)
- SCN1A (sodium voltage-gated channel alpha subunit 1)
- KCNA1 (potassium voltage-gated channel subfamily A member 1)
- HOMER2 (homer scaffold protein 2)
- SLC32A1 (solute carrier family 32 member 1)
- RLN3 (relaxin 3)
- DLGAP1 (DLG associated protein 1)
- CAMK2B (calcium/calmodulin dependent protein kinase II beta)
- DAAM1 (dishevelled associated activator of morphogenesis 1)
- DYNLRB1 (dynein light chain roadblock-type 1)
- CYTH2 (cytohesin 2)
- FMN1 (formin 1)
- CASK (calcium/calmodulin dependent serine protein kinase)
- RGS7 (regulator of G protein signaling 7)
- KIRREL1 (kirre like nephrin family adhesion molecule 1)
- DLG1 (discs large MAGUK scaffold protein 1)
- PPP3R1 (protein phosphatase 3 regulatory subunit B, alpha)
- PDYN (prodynorphin)
- TLE1 (TLE family member 1, transcriptional corepressor)
- GRM5 (glutamate metabotropic receptor 5)
- MAP1S (microtubule associated protein 1S)
- RASGRP1 (RAS guanyl releasing protein 1)
- DRD4 (dopamine receptor D4)
- AACS (acetoacetyl-CoA synthetase)
- FERMT2 (FERM domain containing kindlin 2)
- PLXNA1 (plexin A1)
- MAP4 (microtubule associated protein 4)
- SYP (synaptophysin)
- RAB8A (RAB8A, member RAS oncogene family)
- CALCA (calcitonin related polypeptide alpha)
- SLC1A3 (solute carrier family 1 member 3)
- INA (internexin neuronal intermediate filament protein alpha)
- SEPTIN6 (septin 6)
- SLC1A6 (solute carrier family 1 member 6)
- FAT1 (FAT atypical cadherin 1)
- PRKAR2B (protein kinase cAMP-dependent type II regulatory subunit beta)
- GRIA3 (glutamate ionotropic receptor AMPA type subunit 3)
- TAMALIN (trafficking regulator and scaffold protein tamalin)
- ADRA2A (adrenoceptor alpha 2A)
- RICTOR (RPTOR independent companion of MTOR complex 2)
- TACR1 (tachykinin receptor 1)
- NRGN (neurogranin)
- ARC (activity regulated cytoskeleton associated protein)
